GO term: negative regulation of adipose tissue development
Species: Macaca mulatta
Database: Gene Ontology annotations
Description: Any process that stops, prevents or reduces the frequency, rate or extent of adipose tissue development.
Identifier: GO:1904178
Synonyms: down regulation of adipose tissue development; down-regulation of adipose tissue development; downregulation of adipose tissue development
Parent terms: is a negative regulation of developmental process; is a negative regulation of multicellular organismal process; is a regulation of adipose tissue development
Regulates: negatively regulates adipose tissue development
Aspect: biological process
Evidence codes: IEA electronic annotation

Genes annotated directly: involved in, IEA (4):
POU4F2 INHBC SPI1 KLF7
